orofaciodigital syndrome II
Homo sapiens, Rat Genome Database disease ontology annotations

An orofaciodigital syndrome that is characterized by cleft lip/palate, lobulated tongue with nodules, dental anomalies including tooth agenesis, maxillary hypoplasia, conductive hearing loss, and poly-, syn-, and brachydactyly that has material basis in compound heterozygous mutation in the NEK1 gene on chromosome 4q33.

Identifier: DOID:0060959
Synonyms: Mohr Syndrome; Oral-facial-digital syndrome, type 2; Oral Facial Digital Syndrome, Type II; orofaciodigital syndrome 2
Parent terms: is a autosomal recessive disease; is a orofaciodigital syndrome
Evidence codes: IAGP association of genotype and phenotype

Genes annotated directly (2):
- NEK1 (NIMA related kinase 1): IAGP from ClinVar; IAGP from OMIM; IAGP from ClinVar PMID:25741868
- INTU (inturned planar cell polarity protein): IAGP from ClinVar
